Set: MP_ABNORMAL_TOUCH_NOCICEPTION
Species: Mus musculus
Database: MSigDB 2026.2.Mm, Mammalian Phenotype Ontology
Description: change in the ability to sense contact with objects or in the ability to sense pain, most often registered by mechanoreceptors in the skin and mucous membranes
Exact source: MP:0001968

Members (333):
9430015G10Rik, Abcc3, Abcc4, Abcd4, Acp3, Adamts5, Adcy1, Adcy8, Adgrg1, Adnp, Adora1, Adora2a, Adora3, Aff2, Ager, Agtr2, Aldh2, Apoe, Arhgef4, Arid1b, Arrb2, Arx, Asah1, Asic3, Aspa,
Atp1a2, Atp1a3, Atpsckmt, Avil, B3gnt3, B9d1, Bace1, Bambi, Bbs2, Bbs4, Bdkrb1, Begain, Bhlhe22, Cacna1a, Cacna1b, Cacna2d3, Calca, Camk4, Capn7, Caskin1, Ccdc141, Cckbr, Ccl2, Cd200l2, Cd200r1,
Cd274, Cdca8, Cdh8, Cdk5, Cdk5r1, Cfap276, Cgnl1, Chd7, Chrm2, Chrna4, Chrnb2, Clcn6, Clk1, Clp1, Cnr1, Cnrip1, Cntnap2, Col1a1, Cp, Cpe, Crip2, Ctsc, Dhtkd1, Dlg2, Dlg4,
Dolk, Drgx, Dst, Dtnbp1, Echs1, Edem3, Ednrb, Elane, Elmod1, Elp1, Eps15l1, Erbb3, Erbin, Esr1, Esr2, F2rl1, Faah, Fam110b, Fgf11, Flnc, Fmr1, Frmpd4, Frzb, Fxr2, Gabbr1,
Gabbr2, Gabra4, Gabrg1, Gabrr1, Galr2, Gbx1, Git2, Glra3, Gnao1, Gnaz, Gpr139, Gpr149, Gpr3, Gpr82, Gria1, Gria2, Gria3, Gria4, Grik1, Grik5, Grin2a, Grk5, Grm5, Grm7, Gt(ROSA)26Sor,
Hcn1, Hdac2, Hdac4, Hdc, Hivep2, Hmgn3, Hmox2, Homer1, Hoxb13, Hoxb8, Hoxd1, Hpcal4, Htr1f, Htr3a, Htr7, Ifngr1, Ighmbp2, Il10, Il6, Ireb2, Kcna1, Kcna6, Kcnd2, Kcnip3, Kcnt1,
Kdm8, Kif1a, Kif1b, Klf7, Kmt2d, Kmt5b, L1cam, Lep, Lgals1, Lmo7, Lpar5, Lpcat2, Lrp3, Lxn, Madd, Map1b, Map4k5, Mapk6, Marveld1, Mc1r, Mcph1, Mecp2, Mettl15, Mgll, Mir29a,
Mir34a, Mmp16, Mmp24, Mmp9, Mrgprd, Mrgpre, Musk, Myog, Myt1l, Nav2, Nbea, Nbl1, Ndn, Ndufs4, Nf2, Nfkb1, Ngf, Nipsnap1, Nmur2, Nos2, Npas3, Npb, Npc1, Npepps, Nr2f6,
Nrg1, Ntn3, Ntrk1, Ntsr1, Ntsr2, Oprd1, Oprk1, Oprl1, Oprm1, Osm, Oxa1l, P2rx2, P2rx3, P2rx6, P2rx7, Pcsk2, Pde8a, Pdyn, Penk, Phf24, Phgdh, Pirt, Pitx3, Plcb3, Pm20d1,
Pnoc, Pomc, Pomk, Ppard, Ppm1f, Ppp1r14c, Ppp2r5d, Prkar1b, Prkcg, Prlhr, Prokr1, Prx, Pstpip2, Ptgds, Ptger1, Ptger3, Ptges, Ptgir, Ptgs1, Ptgs2, Ptprg, Ptprz1, Rab18, Rab7, Rac3,
Ralbp1, Rapgefl1, Rars1, Rbfox3, Retreg1, Rgs18, Rgs4, Rnf170, Rnf7, Ryr1, S100b, Scn10a, Scn11a, Scn9a, Sema6c, Serpina3n, Shank3, Slc12a5, Slc12a6, Slc17a6, Slc17a7, Slc33a1, Slc38a10, Slc40a1, Slc45a4,
Slc5a7, Slc6a2, Slc6a4, Slc6a9, Slc7a7, Slc9a9, Smc6, Smn1, Snap25, Snx11, Sod1, Sox10, Spp1, Sstr4, Stac3, Stmn2, Stoml3, Tac1, Tacr1, Tafa1, Tafa4, Tamalin, Tcf7, Tecpr2, Thop1,
Timm8a1, Tlr2, Tlr4, Tmem132e, Tmem160, Tmem17, Tmem45b, Tmem68, Tmem87a, Tmprss9, Tpp1, Trim14, Trim2, Trim23, Trpa1, Trpc6, Trpm3, Trpm8, Trpv1, Trpv3, Trpv4, Tsc1, Tshz3, Uchl1, Ucp2,
Usp14, Vwa1, Wfs1, Whrn, Wrnip1, Xylb, Zfhx2, Zfp106
